GO term: PAM complex, Tim23 associated import motor
Species: Caenorhabditis elegans
Database: Gene Ontology annotations
Description: Protein complex located on the matrix side of the mitochondrial inner membrane and associated with the TIM23 mitochondrial import inner membrane translocase complex (GO:0005744); ATPase motor activity to drive import of proteins into the mitochondrial matrix.
Identifier: GO:0001405
Synonyms: mitochondrial import motor; PAM complex; pre-sequence translocase-associated import motor; presequence translocase-associated import motor
Parent terms: is a inner mitochondrial membrane protein complex; part of TIM23 mitochondrial import inner membrane translocase complex; part of mitochondrial matrix
Aspect: cellular component
Evidence codes: IBA biological aspect of ancestor

Genes annotated directly: part of, IBA (4):
C34C12.8 F45G2.8 dnj-21 tin-44
